decreased embryo size (part 2 of 2)
Mus musculus, Mouse Genome Informatics, Mammalian Phenotype annotations of single-gene genotypes

smaller proportions of an embryo compared to littermates or other controls (sensu Mus: up to E14, or the completion of organogenesis)

Identifier: MP:0001698
Synonyms: reduced embryo size; small embryo
Parent terms: is a abnormal embryo size
Child terms with annotated genes: decreased embryo weight (33)

Genes whose perturbation gives this phenotype, continued:
- Jag1 (jagged 1): Jag1<Ndr>/Jag1<Ndr> PMID:20720151
- Vezf1: Vezf1<tm1Stmn>/Vezf1<tm1Stmn> PMID:15882861
- Rpl38: Rpl38<Ts>/Rpl38<Ts> PMID:7373273
- Fgg: Fgg<tm1Fjc>/Fgg<tm1Fjc> PMID:11891199
- Kif3a: Kif3a<tm1Gsn>/Kif3a<tm1Gsn> PMID:10220415; Kif3a<tm1Gsn>/Kif3a<+> PMID:10220415; Kif3a<tm1Noh>/Kif3a<tm1Noh> PMID:10330409
- Ddrgk1: Ddrgk1<tm1b(EUCOMM)Hmgu>/Ddrgk1<tm1b(EUCOMM)Hmgu> PMID:26544067
- Nup50: Nup50<tm1Clur>/Nup50<tm1Clur> PMID:10891500
- Lig1: Lig1<tm1Dwm>/Lig1<tm1Dwm> PMID:8696349
- Tial1: Tial1<tm1Mst>/Tial1<tm1Mst> PMID:9482885
- Nfatc3: Nfatc3<tm1Glm>/Nfatc3<tm1Glm> PMID:9768749
- Mesp1: Mesp1<tm3Ysa>/Mesp1<tm3Ysa> PMID:9739106; Mesp1/Mesp2<tm1Ysa>/Mesp1/Mesp2<tm1Ysa> PMID:10887078
- Dhfr: Dhfr<orana>/Dhfr<orana> PMID:26830229
- Sptan1: Sptan1<Gt(RRQ171)Byg>/Sptan1<Gt(RRQ171)Byg> PMID:22159418
- Pknox1: Pknox1<tm1Fbla>/Pknox1<tm1Fbla> PMID:20826531
- Ndufs8: Ndufs8<em1(IMPC)J>/Ndufs8<em1(IMPC)J>
- Ndufa11: Ndufa11<em1(IMPC)Bay>/Ndufa11<em1(IMPC)Bay>
- Cycs: Cycs<tm1Wlm>/Cycs<tm1Wlm> PMID:10830166
- Hlcs: Hlcs<em1(IMPC)J>/Hlcs<em1(IMPC)J>
- Yap1: Yap1<tm1Smil>/Yap1<tm1Smil> PMID:16354681
- Arhgap1: Arhgap1<tm1Yizh>/Arhgap1<tm1Yizh> PMID:16157885
- Mecom: Mecom<tm1Mmor>/Mecom<tm1Mmor> PMID:9256345
- Atp2a2: Atp2a2<tm1.1Raco>/Atp2a2<tm1.1Raco> PMID:24920669
- Os: Os/Os PMID:797312
- Ttn (titin): Ttn<shru>/Ttn<shru> PMID:15136139; Ttn<tm1.1Her>/Ttn<tm1.1Her> PMID:16702235; Ttn<tm1Brge>/Ttn<tm1Brge> PMID:19406126
- Pinx1: Pinx1<tm1.1Kplu>/Pinx1<tm1.1Kplu> PMID:21436583
- Foxb1: Foxb1<tm1Blh>/Foxb1<tm1Blh> PMID:9118797
- Med1: Med1<tm1Rgr>/Med1<tm1Rgr> PMID:10882104; Med1<tm1Jkr>/Med1<tm1Jkr> PMID:10747854
- Mdm4: Mdm4<Gt(VICTR20)7Lex>/Mdm4<Gt(VICTR20)7Lex> PMID:12101245; Mdm4<tm1Zmy>/Mdm4<tm1Zmy> PMID:21730163
- Fgfr1: Fgfr1<tm1Led>/Fgfr1<tm1Led> PMID:8001823; Fgfr1<tm1Jrt>/Fgfr1<tm1Jrt> PMID:8001822; Fgfr1<tm4.1Sor>/Fgfr1<tm4.1Sor> PMID:16421190
- Fn1: Fn1<tm1Hyn>/Fn1<tm1Hyn> PMID:8306876
- Pacc1: pac/pac PMID:21305688
- Top2b: Top2b<tm1Jcw>/Top2b<tm1Jcw> PMID:10615047
- arco: arco/arco PMID:21305688
- Cops8: Cops8<tm1.1Nwe>/Cops8<tm1.1Nwe> PMID:17906629
- Mb (myoglobin): Mb<tm1Wlm>/Mb<tm1Wlm> PMID:11304494; Mb<tm1Wlm>/Mb<+> PMID:11304494
- Etv2: Etv2<tm1Dlim>/Etv2<tm1Dlim> PMID:18462699
- Prmt3: Prmt3<Gt(XC265)Byg>/Prmt3<Gt(XC265)Byg> PMID:17439947
- Dclre1b: Dclre1b<tm1Schg>/Dclre1b<tm1Schg> PMID:20551906
- Dcp1a: Dcp1a<em1Ttsu>/Dcp1a<em1Ttsu> PMID:33813271
- Itgb1: Itgb1<tm1Ehi>/Itgb1<tm1Ehi> PMID:11980921
- Scn5a: Scn5a<tm1Agrc>/Scn5a<tm1Agrc> PMID:11972032; Scn5a<tm1Clhh>/Scn5a<tm1Clhh> PMID:16403066
- Map3k7: Map3k7<Gt(XB444)Byg>/Map3k7<Gt(XB444)Byg> PMID:16556914
- Cul7: Cul7<tm1Jdec>/Cul7<tm1Jdec> PMID:12904573
- Sulf2: Sulf2<Gt(XST155)Byg>/Sulf2<Gt(XST155)Byg> PMID:17116694
- Ppil1: Ppil1<em2Jgg>/Ppil1<em3Jgg> PMID:33220177
- Elp2: Elp2<em1Bjw>/Elp2<em3Bjw> PMID:33976153; Elp2<em3Bjw>/Elp2<em3Bjw> PMID:33976153
- Ubc: Ubc<tm1Rrk>/Ubc<tm1Rrk> PMID:17491588
- Ugcg: Ugcg<tm1Rlp>/Ugcg<tm1Rlp> PMID:10430909
- Stk11 (serine/threonine kinase 11): Stk11<tm1.1Jish>/Stk11<tm1.1Jish> PMID:12060709
- Stat3: Stat3<tm1Aki>/Stat3<tm1Aki> PMID:9108058
- Plod3: Plod3<tm1Soin>/Plod3<tm1Soin> PMID:15377789
- Akap17b: Akap17b<Gt(RRI131)Byg>/Y
- Ecsit (ECSIT signalling integrator): Ecsit<tm1Gho>/Ecsit<tm1Gho> PMID:14633973
- Tcea1: Tcea1<tm1Skmz>/Tcea1<tm1Skmz> PMID:16581793
- Tdg (thymine DNA glycosylase): Tdg<tm2.1Abc>/Tdg<tm2.1Abc> PMID:21722948
- Gata6: Gata6<tm1Sad>/Gata6<tm1Sad> PMID:15767668; Gata6<tm1Msp>/Gata6<tm1Msp> PMID:9832509
- Pdha1: Pdha1<tm1.1Ptl>/Pdha1<tm1.1Ptl> PMID:11708858; Pdha1<tm1.1Ptl>/Y PMID:11708858
- Daxx: Daxx<tm1Led>/Daxx<tm1Led> PMID:10444590
- Ssbp3 (single-stranded DNA binding protein 3): Ssbp3<Tg(SOD1)1Hssk>/Ssbp3<Tg(SOD1)1Hssk> PMID:15857913
- Colgalt1: Colgalt1<tm1.1Gpt>/Colgalt1<tm1.1Gpt> PMID:31759980; Colgalt1<tm1.1Gpt>/Colgalt1<+> PMID:31759980
- Nodal: Nodal<TgR(MPSVNeo)413.dRob>/Nodal<TgR(MPSVNeo)413.dRob> PMID:1879365; Nodal<tm1Rob>/Nodal<tm1Rob> PMID:8610012
- Knk: Knk/Knk PMID:19877283
- Phgdh: Phgdh<tm1.1Shfu>/Phgdh<tm1.1Shfu> PMID:14645240
- Bmp10: Bmp10<tm1Shou>/Bmp10<tm1Shou> PMID:23812757
- Fam20b: Fam20b<Gt(GST_4283_D8)Lex>/Fam20b<Gt(GST_4283_D8)Lex> PMID:22732358
- Mad2l1: Mad2l1<tm1Sorg>/Mad2l1<tm1Sorg> PMID:10892650
- Rad50: Rad50<tm1Jpt>/Rad50<tm1Jpt> PMID:10377422
- Mars2: Mars2<tm1.1(KOMP)Vlcg>/Mars2<tm1.1(KOMP)Vlcg>
- Trpm7: Trpm7<tm1Agry>/Trpm7<tm1Agry> PMID:21045827
- Set: Set<tm1.1Wgu>/Set<tm1.1Wgu> PMID:30858352
- am: am/am PMID:670860
- Acaca: Acaca<tm1Sjw>/Acaca<tm1Sjw> PMID:16103361
- Usp22: Usp22<tm1Dfan>/Usp22<tm1Dfan> PMID:22542455
- pal: pal/pal PMID:21305688
- Suz12: Suz12<Gt(Betageo)1Khe>/Suz12<Gt(Betageo)1Khe> PMID:15385962; Suz12<tm1Hko>/Suz12<tm1Hko> PMID:16687444
- Rbbp6: Rbbp6<tm1Xya>/Rbbp6<tm1Xya> PMID:17470788
- Pnpla6: Pnpla6<tm1Blw>/Pnpla6<tm1Blw> PMID:12640454; Pnpla6<tm1Mos>/Pnpla6<tm1Mos> PMID:14749382
- Metrn: Metrn<tm1.1Kong>/Metrn<tm1.1Kong> PMID:24558432
- Actr8: Actr8<tm1.1(KOMP)Vlcg>/Actr8<tm1.1(KOMP)Vlcg>
- Pkm: Pkm<em1(IMPC)Bay>/Pkm<em1(IMPC)Bay>
- Vangl2: Vangl2<Lp>/Vangl2<Lp> PMID:14039372; Vangl2<Lp-m1Jus>/Vangl2<Lp-m1Jus> PMID:11401449
- Prkar1a (protein kinase, cAMP dependent regulatory, type I, alpha): Prkar1a<tm1Gsm>/Prkar1a<tm1Gsm> PMID:12004056
- Socs3: Socs3<tm1Jni>/Socs3<tm1Jni> PMID:10490101; Socs3<tm1Wsa>/Socs3<tm1Wsa> PMID:11481489
- Exoc4: Exoc4<Gt(SABetageo4)Sor>/Exoc4<Gt(SABetageo4)Sor> PMID:9441674
- Mrps18c: Mrps18c<tm1.1(KOMP)Vlcg>/Mrps18c<tm1.1(KOMP)Vlcg> PMID:32376682
- Dot1l: Dot1l<tm1.1Tche>/Dot1l<tm1.1Tche> PMID:18787701
- Ptbp1 (polypyrimidine tract binding protein 1): Ptbp1<tm1Msol>/Ptbp1<tm1Msol> PMID:21423341
- Tomm70a: Tomm70a<em1(IMPC)J>/Tomm70a<em1(IMPC)J>
- Med24: Med24<tm1Rgr>/Med24<tm1Rgr> PMID:12093747
- Rps12: Rps12<em1.1Nbakr>/Rps12<+> PMID:37272618
- Dph1: Dph1<em1Swei>/Dph1<em2Swei> PMID:38671004
- Arhgap35: Arhgap35<tm1Jset>/Arhgap35<tm1Jset> PMID:11044403
- Ube2m: Ube2m<tm1.1(KOMP)Wtsi>/Ube2m<tm1.1(KOMP)Wtsi>
- Kif5b: Kif5b<tm1Noh>/Kif5b<tm1Noh> PMID:9657148
- Erf: Erf<tm1Gmav>/Erf<tm1Gmav> PMID:17502352
- Ctnnb1: Ctnnb1<tm1Max>/Ctnnb1<tm1Max> PMID:8582267; Ctnnb1<tm1Wbm>/Ctnnb1<tm1Wbm> PMID:10662781; Ctnnb1<tm2Wbm>/Ctnnb1<tm2Wbm> PMID:10662781; 2 more
- Ap2s1: Ap2s1<em1(IMPC)Tcp>/Ap2s1<em1(IMPC)Tcp>
- Hars2: Hars2<em1(IMPC)J>/Hars2<em1(IMPC)J>
- Hand2: Hand2<tm1Dsr>/Hand2<tm1Dsr> PMID:9671575; Hand2<tm1Dsr>/Hand2<tm1Dsr> PMID:9171826; Hand2<tm1Majh>/Hand2<tm1Majh> PMID:18501887
- Gcsh: Gcsh<em1(IMPC)H>/Gcsh<em1(IMPC)H> PMID:33569080
- Smad5: Smad5<tm1Cxd>/Smad5<tm1Cxd> PMID:10079220; Smad5<tm1Zuk>/Smad5<tm1Zuk> PMID:10079226
- Disp1: Disp1<tm1Pab>/Disp1<tm1Pab> PMID:12372301
- Rhbdf1: Rhbdf1/Hba<tm2Ajhs>/Rhbdf1/Hba<tm2Ajhs> PMID:17218265
- l4Jus25: l4Jus25/l4Jus25 PMID:19267930
- Hus1: Hus1<tm1Led>/Hus1<tm1Led> PMID:10921903; Hus1<tm1.1Rsw>/Hus1<tm1.1Rsw> PMID:15919177; Hus1<tm1Led>/Hus1<tm1Led> PMID:15919177
- Smoc1 (SPARC related modular calcium binding 1): Smoc1<tm1a(EUCOMM)Wtsi>/Smoc1<tm1a(EUCOMM)Wtsi> PMID:21750680
- Sp1: Sp1<tm1Phi>/Sp1<tm1Phi> PMID:9160753
- Lias: Lias<tm1Mae>/Lias<tm1Mae> PMID:16135825
- Lrp2: Lrp2<tm1Her>/Lrp2<tm1Her> PMID:8710893
- Pik3cb: Pik3cb<tm1.1Ehi>/Pik3cb<tm1.1Ehi> PMID:18780892
- Smad1: Smad1<tm1Rob>/Smad1<tm1Rob> PMID:11566864
- F2 (coagulation factor II): F2<tm1Sjd>/F2<tm1Sjd> PMID:9636195
- Arnt: Arnt<tm1Mcs>/Arnt<tm1Mcs> PMID:9121557
- Arhgef7: Arhgef7<tm1Dprk>/Arhgef7<tm1Dprk> PMID:31402636
- Rnf111: Rnf111<em2Fzh>/Rnf111<em2Fzh> PMID:38874713
- Traf4: Traf4<tm1Mrio>/Traf4<tm1Mrio> PMID:11943846
- Lig3: Lig3<tm1Czhu>/Lig3<tm1Czhu> PMID:16648486
- Otx2: Otx2<tm1Sla>/Otx2<tm1Sla> PMID:8565836; Otx2<tm1Pas>/Otx2<tm1Pas> PMID:7588062
- Hmgcl: Hmgcl<tm1Gam>/Hmgcl<tm1Gam> PMID:9817922
- Kdm2b: Kdm2b<Gt(RRT043)Byg>/Kdm2b<Gt(RRT043)Byg> PMID:25848754
- Immt: Immt<Gt(AW0256)Wtsi>/Immt<Gt(AW0256)Wtsi> PMID:36974636
- Fgf8: Fgf8<tm1.2Mrt>/Fgf8<tm1.2Mrt> PMID:9462741; Fgf8<tm1.1Mrt>/Fgf8<tm1.2Mrt> PMID:9462741; Fgf8<tm1.1Jyhl>/Fgf8<tm1.1Jyhl> PMID:17507393
- Arid1a: Arid1a<m1Mag>/Arid1a<m1Mag> PMID:23129809
- Hand1: Hand1<tm2.1(Hand1)Abfi>/Hand1<tm2.1(Hand1)Abfi> PMID:20737509
- Ncoa6: Ncoa6<tm1Jxu>/Ncoa6<tm1Jxu> PMID:12368298; Ncoa6<tm1Hhs>/Ncoa6<tm1Hhs> PMID:15143190; Ncoa6<tm1.1Jkr>/Ncoa6<tm1.1Jkr> PMID:12446700
- Hira (histone cell cycle regulator): Hira<tm1Pjs>/Hira<tm1Pjs> PMID:11884616
- Timm22: Timm22<tm1b(KOMP)Wtsi>/Timm22<tm1b(KOMP)Wtsi>
- Diaph3: Diaph3<tm1.1Sna>/Diaph3<tm1.1Sna> PMID:24239357
- Fgfr2: Fgfr2<tm1Cxd>/Fgfr2<tm1Cxd> PMID:9435295; Fgfr2<m1Sgg>/Fgfr2<m1Sgg> PMID:20503384; Fgfr2<m1Sgg>/Fgfr2<+> PMID:20503384
- Cnbp: Cnbp<m1Hrb>/Cnbp<m1Hrb> PMID:12588852; Cnbp<m1Hrb>/Cnbp<+> PMID:12588852
- Tacc3: Tacc3<tm1Jni>/Tacc3<tm1Jni> PMID:11847113
- Ska2: Ska2<tm1b(KOMP)Wtsi>/Ska2<tm1b(KOMP)Wtsi>
- Dnm1l: Dnm1l<tm1.2Hise>/Dnm1l<tm1.2Hise> PMID:19752021; Dnm1l<tm1.2Miha>/Dnm1l<tm1.2Miha> PMID:19578372
- Ncoa3 (nuclear receptor coactivator 3): Ncoa3<tm1Rsd>/Ncoa3<tm1Rsd> PMID:11087842
- Usp9x: Usp9x<Gt(XK141)Byg>/Y
- Morc2a: Morc2a<tm1.2Pngr>/Morc2a<tm1.2Pngr> PMID:36332029
- Tpk1: Tpk1<em1(IMPC)J>/Tpk1<em1(IMPC)J>
- Kdr: Kdr<tm1Jrt>/Kdr<tm1Jrt> PMID:7596435; Kdr<orv>/Kdr<orv> PMID:21305688
- Amot: Amot<tm1Bhr>/Amot<tm1Bhr> PMID:17699752; Amot<tm1Bhr>/Y PMID:17699752
- Acvr1: Acvr1<tm1Bhr>/Acvr1<tm1Bhr> PMID:10479450; Acvr1<tm1Enl>/Acvr1<tm1Enl> PMID:10226013; Acvr1<tm1Bhr>/Acvr1<tm1Bhr> PMID:17117439; 1 more
- Mrpl3: Mrpl3<em1(IMPC)J>/Mrpl3<em1(IMPC)J> PMID:32376682
- Rpl24: Rpl24<Bst>/Rpl24<+> PMID:10049578
- Eif3e: Eif3e<tm1Fshb>/Eif3e<tm1Fshb> PMID:30087825; Eif3e<tm1Fshb>/Eif3e<+> PMID:30087825
- Dsp: Dsp<tm2Efu>/Dsp<tm2Efu> PMID:9864371
- Wdhd1: Wdhd1<em1Isyu>/Wdhd1<em1Isyu> PMID:33716172
- 4933427D14Rik: 4933427D14Rik<tm1.1(KOMP)Vlcg>/4933427D14Rik<tm1.1(KOMP)Vlcg>
- Rnaseh2c: Rnaseh2c<tm1Roer>/Rnaseh2c<tm1Roer> PMID:22802351
- Aatf (apoptosis antagonizing transcription factor): Aatf<Gt(pGT1.8geo)3Pgr>/Aatf<Gt(pGT1.8geo)3Pgr> PMID:11071758
- Axin1: Axin1<Fu-Tg1>/Axin1<Fu-Tg1> PMID:19204372; Axin1<tm3Cos>/Axin1<tm3Cos> PMID:19204372; Axin1<tm4Cos>/Axin1<tm4Cos> PMID:19204372; 1 more
- Slc2a1: Slc2a1<tm1Dcdv>/Slc2a1<tm1Dcdv> PMID:16497725
- Sirt1: Sirt1<tm1Fwa>/Sirt1<tm1Fwa> PMID:12960381; Sirt1<tm1Mcby>/Sirt1<tm1Mcby> PMID:12482959; Sirt1<tm1.1Cxd>/Sirt1<tm1.1Cxd> PMID:18835033
- Grhl2: Grhl2<m1Nisw>/Grhl2<m1Nisw> PMID:21377456
- Plod2: Plod2<em1Kaat>/Plod2<em1Kaat> PMID:30905411
- Htt: Htt<tm1Mem>/Htt<tm1Mem> PMID:7618107; Htt<tm1Hay>/Htt<tm1Hay> PMID:7774020
- Ola1: Ola1<Gt(OST312288)Lex>/Ola1<Gt(OST312288)Lex> PMID:27481995
- Aurka: Aurka<tm1.2Sbsn>/Aurka<tm1.2Sbsn> PMID:18345035
- Nkx2-5: Nkx2-5<tm1Wehi>/Nkx2-5<tm1Wehi> PMID:7628699; Nkx2-5<tm1.1Burg>/Nkx2-5<tm1.1Burg> PMID:28302382
- Kat14: Kat14<Gt(OST388291)Lex>/Kat14<Gt(OST388291)Lex> PMID:19103755
- Greb1l: Greb1l<em1Cjea>/Greb1l<em1Cjea> PMID:29100091
- Mapk1: Mapk1<tm1Melo>/Mapk1<tm1Melo> PMID:14502223
- Esrrb: Esrrb<tm1Vgi>/Esrrb<tm1Vgi> PMID:9285590
- Dbf: Dbf/Dbf<+> PMID:9758139
- Lmnb1: Lmnb1<Gt(XA130)Byg>/Lmnb1<Gt(XA130)Byg> PMID:15232008; Lmnb1<tm1Yxz>/Lmnb1<tm1Yxz> PMID:22116031
- Rab11a: Rab11a<tm1b(KOMP)Wtsi>/Rab11a<tm1b(KOMP)Wtsi>
- Xist: Xist<tm5Sado>/Xist<+> PMID:19036803; Xist<tm5.2Nbd>/Xist<+> PMID:21389056
- Grhl3: Grhl3<tm1Jane>/Grhl3<tm1Jane> PMID:14608380
- Braf: Braf<tm1.1Sva>/Braf<tm1.1Sva> PMID:16432225; Braf<tm1(ARAF)Urr>/Braf<tm1(ARAF)Urr> PMID:16980614; Braf<tm2.2Urr>/Braf<tm2.2Urr> PMID:23505473
- t: t<wPas1>/t<wPas1> PMID:7461454
- Scrib: Scrib<Crc>/Scrib<Crc> PMID:10862153
- Pisd: Pisd<Gt1(Betageo)Jev>/Pisd<Gt1(Betageo)Jev> PMID:16192276
- Palb2: Palb2<Gt(CG0691)Wtsi>/Palb2<Gt(CG0691)Wtsi> PMID:20484223; Palb2<tm1.2Dli>/Palb2<tm1.2Dli> PMID:23657012
- Pou2f1: Pou2f1<tm1Shrp>/Pou2f1<tm1Shrp> PMID:14729950; Pou2f1<tm1Cav>/Pou2f1<tm1Cav> PMID:20876643
- Met: Met<tm1Cpo>/Met<tm1Cpo> PMID:8898205
- Kat2a: Kat2a<tm1Nkt>/Kat2a<tm1Nkt> PMID:11027331; Kat2a<tm2Roth>/Kat2a<tm2Roth> PMID:17325035; Kat2a<tm3Roth>/Kat2a<tm3Roth> PMID:18330926; 1 more
- Hif1a: Hif1a<tm1Rsjo>/Hif1a<tm1Rsjo> PMID:9606183; Hif1a<tm2Rsjo>/Hif1a<tm2Rsjo> PMID:9606183
- Setd5: Setd5<tm1.1Mgn>/Setd5<tm1.1Mgn> PMID:27864380
- Smad4: Smad4<tm1Cxd>/Smad4<tm1Cxd> PMID:9520423; Smad4<tm1Mak>/Smad4<tm1Mak> PMID:9420335
- Zbtb17: Zbtb17<tm1Elr>/Zbtb17<tm1Elr> PMID:14560010
- Usp7: Usp7<tm1Wgu>/Usp7<tm1Wgu> PMID:19946331
- Ncstn: Ncstn<tm1Rroz>/Ncstn<tm1Rroz> PMID:16626651
- Hspd1: Hspd1<Gt(OST171441)Lex>/Hspd1<Gt(OST171441)Lex> PMID:20393889
- Sbds: Sbds<tm1Jrom>/Sbds<tm1Jrom> PMID:16914746
- Shmt2: Shmt2<em1Jiha>/Shmt2<em1Jiha> PMID:29323231
- Hnf4a: Hnf4a<tm1Dnl>/Hnf4a<tm1Dnl> PMID:9825865
- Gtf2i: Gtf2i<Gt(XE029)Byg>/Gtf2i<Gt(XE029)Byg> PMID:19109438
- Piga: Piga<tm1.1Tak>/Y PMID:10092065
- Bmp2: Bmp2<tm1Brd>/Bmp2<tm1Brd> PMID:8898212
- Spring1: Spring1<em1Nki>/Spring1<em1Nki> PMID:32111832
- Cc2d2a: Cc2d2a<tm1Asw>/Cc2d2a<tm1Asw> PMID:24947469
- Aldh1a2: Aldh1a2<tm1Ipc>/Aldh1a2<tm1Ipc> PMID:10192400; Aldh1a2<tm1Gdu>/Aldh1a2<tm1Gdu> PMID:11959834; Aldh1a2<grim>/Aldh1a2<grim> PMID:21305688
- Ctbp2: Ctbp2<Gt(ROSA61)Sor>/Ctbp2<Gt(ROSA61)Sor> PMID:12101226
- Isca1: Isca1<tm1b(KOMP)Wtsi>/Isca1<tm1b(KOMP)Wtsi>
- Mfn2: Mfn2<tm1Dcc>/Mfn2<tm1Dcc> PMID:12527753
- Nipbl (NIPBL cohesin loading factor): Nipbl<Gt(EUCE313f02)1.2Hmgu>/Nipbl<+> PMID:36449618
- Plac1: Plac1<tm1(KOMP)Vlcg>/Plac1<+> PMID:22729990
- Rictor: Rictor<tm1.2Mgn>/Rictor<tm1.2Mgn> PMID:16962829; Rictor<tm1.3Mgn>/Rictor<tm1.3Mgn> PMID:16962829; Rictor<tm1.2Mgn>/Rictor<tm1.3Mgn> PMID:16962829
- Commd1: Commd1<tm1Bvds>/Commd1<tm1Bvds> PMID:17371845
- Aph1a: Aph1a<tm1.1Bdes>/Aph1a<tm1.1Bdes> PMID:15665098
- F2r: F2r<tm1Ajc>/F2r<tm1Ajc> PMID:8632823
- Cubn: Cubn<tm1Sarg>/Cubn<tm1Sarg> PMID:16787536
- Lipt1: Lipt1<em1Utsw>/Lipt1<em1Utsw> PMID:31042466
- Rbx1: Rbx1<Gt(XB674)Byg>/Rbx1<Gt(XB674)Byg> PMID:19325126
- Arl8b: Arl8b<Gt(AK0793)Wtsi>/Arl8b<Gt(AK0793)Wtsi> PMID:28827407
- Rad54l2: Rad54l2<Gt(A016E03)Oaj>/Rad54l2<Gt(A016E03)Oaj> PMID:17374848
- Rexo2: Rexo2<tm1.2Arte>/Rexo2<tm1.2Arte> PMID:31588022
- Snx13: Snx13<tm1.1Frq>/Snx13<tm1.1Frq> PMID:17077144
- Strn3: Strn3<tm1b(KOMP)Wtsi>/Strn3<tm1b(KOMP)Wtsi>
- Yy1: Yy1<tm1Yshi>/Yy1<+> PMID:10490658
- Dad1: Dad1<tm1Wnt>/Dad1<tm1Wnt> PMID:10720432
- Rnaseh1: Rnaseh1<tm1Crh>/Rnaseh1<tm1Crh> PMID:12667461
- Polg: Polg<tm1.2Lrsn>/Polg<tm1.2Lrsn> PMID:15888483
- Tgfbr1: Tgfbr1<tm1Karl>/Tgfbr1<tm1Karl> PMID:11285230
- Sptbn1: Sptbn1<tm1Mish>/Sptbn1<tm1Mish> PMID:12543979
- C1qbp: C1qbp<tm1.1Tuch>/C1qbp<tm1.1Tuch> PMID:22904065
- Txnrd1: Txnrd1<tm1.1Marc>/Txnrd1<tm1.1Marc> PMID:15713651
- Ccdc59: Ccdc59<em1(IMPC)J>/Ccdc59<em1(IMPC)J>
- Kcnh2: Kcnh2<tm1.1Hjd>/Kcnh2<tm1.1Hjd> PMID:18948620
- Rad51c: Rad51c<tm1.1Bcg>/Rad51c<tm1.1Bcg> PMID:20471405
- sho: sho/sho PMID:13893329
- Arap3: Arap3<tm1.2Sve>/Arap3<tm1.2Sve> PMID:20978237; Arap3<tm2.1Sve>/Arap3<tm2.1Sve> PMID:20978237
- Mterf4: Mterf4<tm1.2Lrsn>/Mterf4<tm1.2Lrsn> PMID:21531335
- Rnaseh2b: Rnaseh2b<tm1Hgu>/Rnaseh2b<tm1Hgu> PMID:22579044; Rnaseh2b<tm1a(EUCOMM)Wtsi>/Rnaseh2b<tm1a(EUCOMM)Wtsi> PMID:22579044
- Dnmt3b: Dnmt3b<tm5.2Enl>/Dnmt3b<tm5.2Enl> PMID:15215868
- Lhx1: Lhx1<tm1Bhr>/Lhx1<tm1Bhr> PMID:7700351
- Crebbp: Crebbp<Gt(U-San)112Imeg>/Crebbp<Gt(U-San)112Imeg> PMID:10216070; Crebbp<tm1Sis>/Crebbp<tm1Sis> PMID:10906457
- Cep135: Cep135<em2Mama>/Cep135<em2Mama> PMID:34237032
- Gatad2a: Gatad2a<tm1Rnu>/Gatad2a<tm1Rnu> PMID:17565372
- Zmiz1: Zmiz1<tm1Zsu>/Zmiz1<tm1Zsu> PMID:17967885
- Kras: Kras<tm4.1Tyj>/Kras<+> PMID:15093544; Kras<tm1Mok>/Kras<tm1Mok> PMID:9294608; Kras<tm1Tyj>/Kras<tm1Tyj> PMID:9334313
- Cdc20: Cdc20<tm1.1Pzg>/Cdc20<tm1.1Pzg> PMID:19528295
- Cables2: Cables2<tm1(KOMP)Vlcg>/Cables2<tm1(KOMP)Vlcg> PMID:33949947
- Dap3: Dap3<Gt(OST147863)Lex>/Dap3<Gt(OST147863)Lex> PMID:17135360
- Myl1 (myosin, light polypeptide 1): Myl1<tm1Nros>/Myl1<tm1Nros> PMID:11884037
- E4f1: E4f1<tm1Pisc>/E4f1<tm1Pisc> PMID:15226446
- Cenpo: Cenpo<tm1b(KOMP)Mbp>/Cenpo<tm1b(KOMP)Mbp>
- Cfap276: Cfap276<em2.1Fuxi>/Cfap276<em2.1Fuxi> PMID:32592472
- Pparg: Pparg<tm1Lja>/Pparg<tm1Lja> PMID:15716267
- Rad51: Rad51<tm1Hst>/Rad51<tm1Hst> PMID:8943369
- Chrng: Chrng<tm2(Chrne)Vwi>/Chrng<tm2(Chrne)Vwi> PMID:21305030
- Epcam: Epcam<Gt(RST556)Byg>/Epcam<Gt(RST556)Byg> PMID:20046825
- Rad9a: Rad9a<tm1.1(KOMP)Wtsi>/Rad9a<tm1.1(KOMP)Wtsi> PMID:27671873
- Mthfd2: Mthfd2<tm1Rmk>/Mthfd2<tm1Rmk> PMID:12024029
- Tpt1 (tumor protein, translationally-controlled 1): Tpt1<tm1.1Yen>/Tpt1<tm1.1Yen> PMID:17475776
- Lats2 (large tumor suppressor 2): Lats2<tm1Noj>/Lats2<tm1Noj> PMID:17478426
- Enpp2: Enpp2<tm1Mmas>/Enpp2<tm1Mmas> PMID:19808661
- Ipo11 (importin 11): Ipo11<tm1.1(KOMP)Vlcg>/Ipo11<tm1.1(KOMP)Vlcg>
- G6pdx: G6pdx<tm1Luz>/Y PMID:12169625
- Gli2: Gli2<tm1Alj>/Gli2<tm1Alj> PMID:9006072
- Sumo2: Sumo2<tm1Weiy>/Sumo2<tm1Weiy> PMID:24891386
- Slc7a7: Slc7a7<Gt(OST41878)Lex>/Slc7a7<Gt(OST41878)Lex> PMID:17376816
- Cul3: Cul3<tm1Jro>/Cul3<tm1Jro> PMID:10500095; Cul3<em1Limi>/Cul3<+> PMID:33727673
- Rasip1: Rasip1<tm1.1Wye>/Rasip1<tm1.1Wye> PMID:23886837
- Pten: Pten<tm1Mak>/Pten<+> PMID:15492213
- Hcfc1: Hcfc1<em1Poche>/Y PMID:35013307
- Kdm2a: Kdm2a<tm1d(KOMP)Mtok>/Kdm2a<tm1d(KOMP)Mtok> PMID:25463925
- Sall4: Sall4<Gt(W097E01)Flo>/Sall4<Gt(W097E01)Flo> PMID:18781635
- Afdn: Afdn<tm1Mrcr>/Afdn<tm1Mrcr> PMID:10469590; Afdn<tm1Ytk>/Afdn<tm1Ytk> PMID:10477764
- Ppp1r8: Ppp1r8<tm1Ave>/Ppp1r8<tm1Ave> PMID:15199142
- Zdhhc16: Zdhhc16<tm1Goff>/Zdhhc16<tm1Goff> PMID:26644582
- Wasl: Wasl<tm1Sbs>/Wasl<tm1Sbs> PMID:11584271; Wasl<tm1.1Cgn>/Wasl<tm1.1Cgn> PMID:11559594
- Bicra (BRD4 interacting chromatin remodeling complex associated protein): Bicra<em1Hzhg>/Bicra<em1Hzhg> PMID:36745292; Bicra<em2Hzhg>/Bicra<em2Hzhg> PMID:36745292
- Psen1: Psen1<tm1Pcw>/Psen1<tm1Pcw> PMID:9153393; Psen1<tm1Shs>/Psen1<tm1Shs> PMID:12391611
- Gcm1 (glial cells missing homolog 1): Gcm1<tm1Jcc>/Gcm1<tm1Jcc> PMID:10888880
- Dnaaf2: Dnaaf2<tm1.1(KOMP)Vlcg>/Dnaaf2<tm1.1(KOMP)Vlcg>
- Rbl2 (RB transcriptional corepressor like 2): Rbl2<tm1Mru>/Rbl2<tm1Mru> PMID:9806916
- Plk4: Plk4<tm1Jwd>/Plk4<tm1Jwd> PMID:11301255
- Wt: Wt/Wt PMID:5814491
- Slc25a19: Slc25a19<tm1Mjl>/Slc25a19<tm1Mjl> PMID:17035501
- Fbxw8: Fbxw8<tm1Kei>/Fbxw8<tm1Kei> PMID:16880526; Fbxw8<Gt(RRT057)Byg>/Fbxw8<Gt(RRT057)Byg> PMID:17998335
- Pxn: Pxn<tm1Smth>/Pxn<tm1Smth> PMID:11784865
- Mdm2: Mdm2<tm1Ypz>/Mdm2<tm1Ypz> PMID:17936560
- Hes1: Hes1<tm1Fgu>/Hes1<tm1Fgu> PMID:11500373
- Ror2: Ror2<tm1Ymi>/Ror2<tm1Ymi> PMID:10651906
- Hs6st1 (heparan sulfate 6-O-sulfotransferase 1): Hs6st1<tm1Kkm>/Hs6st1<tm1Kkm> PMID:17405882
- Thoc6: Thoc6<em1Schaf>/Thoc6<em1Schaf> PMID:38388531
- Ankrd11: Ankrd11<Yod>/Ankrd11<Yod> PMID:17986521
- Vps53: Vps53<tm1Xtz>/Vps53<tm1Xtz> PMID:18511934
- Rab10: Rab10<tm1Tax>/Rab10<tm1Tax> PMID:25860786
- Znhit1: Znhit1<em1(IMPC)J>/Znhit1<em1(IMPC)J> PMID:39194072
- Tra2b: Tra2b<tm1.2Bwir>/Tra2b<tm1.2Bwir> PMID:20190275
- Vcam1: Vcam1<tm1Roml>/Vcam1<tm1Roml> PMID:7539357
- Ciapin1: Ciapin1<tm1Yzka>/Ciapin1<tm1Yzka> PMID:14970183
- Slc40a1: Slc40a1<tm1Nca>/Slc40a1<tm1Nca> PMID:16054062
- Rps6kb1: Rps6kb1<tm1Gtho>/Rps6kb1<tm1Gtho> PMID:15060135
- Pikfyve: Pikfyve<tm1Tssk>/Pikfyve<tm1Tssk> PMID:23322734
- Tlk2: Tlk2<tm1Strc>/Tlk2<tm1Strc> PMID:28708136
- Gtf2ird1: Gtf2ird1<Gt(XE465)Byg>/Gtf2ird1<Gt(XE465)Byg> PMID:19109438
- Tal1: Tal1<tm1Sho>/Tal1<tm1Sho> PMID:7830794; Tal1<tm1Por>/Tal1<tm1Por> PMID:18550854
- Smg1: Smg1<Gt(RRT449)Byg>/Smg1<Gt(RRT449)Byg> PMID:20566848
- Pole4: Pole4<tm1(KOMP)Vlcg>/Pole4<tm1(KOMP)Vlcg> PMID:29754823
- Slc8a1: Slc8a1<tm1Sjc>/Slc8a1<tm1Sjc> PMID:11344090; Slc8a1<tm1Yin>/Slc8a1<tm1Yin> PMID:10967099
- Pelo: Pelo<tm1Imad>/Pelo<tm1Imad> PMID:24835669
- Xrcc2: Xrcc2<tm1Jtk>/Xrcc2<tm1Jtk> PMID:11118202
- Coq7: Coq7<tm1Hek>/Coq7<tm1Hek> PMID:11585841; Coq7<tm1Tsh>/Coq7<tm1Tsh> PMID:11716496
- Tmem70: Tmem70<tm1a(KOMP)Wtsi>/Tmem70<tm1a(KOMP)Wtsi> PMID:28173120
- Bcl9l: Bcl9l<tm1Taki>/Bcl9l<tm1Taki> PMID:22109522
- Mest: Mest<tm1Masu>/Mest<+> PMID:9771709
- Sos1 (SOS Ras/Rac guanine nucleotide exchange factor 1): Sos1<tm1Dlb>/Sos1<tm1Dlb> PMID:9030684
- Hsp90b1: Hsp90b1<tm1Yarg>/Hsp90b1<tm1Yarg> PMID:17634284; Hsp90b1<tm1.2Alee>/Hsp90b1<tm1.2Alee> PMID:20520781
- Lpar4: Lpar4<tm1Sati>/Y PMID:20713964; Lpar4<tm1Sati>/Lpar4<tm1Sati> PMID:20713964
- Mrps22: Mrps22<tm1.1(KOMP)Vlcg>/Mrps22<tm1.1(KOMP)Vlcg> PMID:32376682
- Fxn: Fxn<tm1Mkn>/Fxn<tm1Mkn> PMID:10767347
- Isl1: Isl1<tm1Tmj>/Isl1<tm1Tmj> PMID:8565076
- Rac1: Rac1<tm1Jms>/Rac1<tm1Jms> PMID:10030666
- Nog: Nog<tm1Amc>/Nog<tm1Amc> PMID:9585504
- Supv3l1: Supv3l1<tm1Whle>/Supv3l1<tm1Whle> PMID:22562243
- Ext1: Ext1<tm1Dews>/Ext1<tm1Dews> PMID:10926768; Ext1<tm1.2Vcs>/Ext1<tm1.2Vcs> PMID:20080592
- Med23: Med23<snouty>/Med23<snouty> PMID:21305688
- Fech: Fech<tm1.1(FECH*)Emi>/Fech<tm1.1(FECH*)Emi> PMID:28093505
- Atp2c1: Atp2c1<tm1Ges>/Atp2c1<tm1Ges> PMID:17597066
- Epb41l5: Epb41l5<tm1Sia>/Epb41l5<tm1Sia> PMID:18794329
- Hnf1b: Hnf1b<tm1Mya>/Hnf1b<tm1Mya> PMID:10518495; Hnf1b<tm1Sce>/Hnf1b<tm1Sce> PMID:10518496; Hnf1b<tm2Mya>/Hnf1b<tm2Mya> PMID:10518495
- B4gat1: B4gat1<tm1.1(KOMP)Vlcg>/B4gat1<tm1.1(KOMP)Vlcg>
- Tmed2: Tmed2<99J>/Tmed2<99J> PMID:20178780; Tmed2<99J>/Tmed2<Gt(PST809)Mfgc> PMID:20178780
- Pomt2: Pomt2<tm1.2Hhu>/Pomt2<tm1.2Hhu> PMID:21452199
- Ttbk2: Ttbk2<tm1Dral>/Ttbk2<tm1Dral> PMID:21548880
- Eloa: Eloa<tm1Aso>/Eloa<tm1Aso> PMID:17170753
- Ercc6l: Ercc6l<tm1.2Ajlc>/Y PMID:30232008
- Htr2b: Htr2b<tm1Lum>/Htr2b<tm1Lum> PMID:10944220
- Rraga (Ras-related GTP binding A): Rraga<tm1Dmsa>/Rraga<tm1Dmsa> PMID:24768164; Rraga<tm2.1Dmsa>/Rraga<tm2.1Dmsa> PMID:24768164
- l4Jus26: l4Jus26/l4Jus26 PMID:19267930
- Pak2: Pak2<tm1Rjak>/Pak2<tm1Rjak> PMID:21499899
- Pkd1: Pkd1<tm1Som>/Pkd1<tm1Som> PMID:12140187
- Tfdp1: Tfdp1<tm1Lili>/Tfdp1<tm1Lili> PMID:12588846
- Zfp949: Zfp949<tm1Htno>/Zfp949<tm1Htno> PMID:27196371
- Snai1: Snai1<tm1Grid>/Snai1<tm1Grid> PMID:11689706
- Mesp2: Mesp1/Mesp2<tm1Ysa>/Mesp1/Mesp2<tm1Ysa> PMID:10887078
- Zfp36l1: Zfp36l1<tm1Pjb>/Zfp36l1<tm1Pjb> PMID:15226444
- Npm1: Npm1<tm1Ppp>/Npm1<tm1Ppp> PMID:16007073; Npm1<tm2Ppp>/Npm1<tm2Ppp> PMID:16007073; Npm1<Gt(VICTR37)704Lex>/Npm1<Gt(VICTR37)704Lex> PMID:16199867
- exma: exma/Y PMID:11956759
- Letm1 (leucine zipper-EF-hand containing transmembrane protein 1): Letm1<Gt(DD0926)Wtsi>/Letm1<+> PMID:23716663; Letm1<Gt(CC0204)Wtsi>/Letm1<+> PMID:23716663
- Nes: Nes<tm1Dopa>/Nes<tm1Dopa> PMID:20963821

Further genes annotated to more specific terms (20):
Apela Cluh Ctcf Dlg1 Ehmt1 Fancl Gins3 Hdac8 Hells Hs3st1 Krt8 Lin28a Mark2 Minute Nosip Pex2 Plag1 Syde1 Syna Zfp296
